ABaraaapaa
Caenorhabditis elegans, WormBase anatomy annotations

embryonic cell

Identifier: WBbt:0006359
Parent terms: is a embryonic cell

Genes expressed here (4):
- egl-18 (Putative transcription factor egl-18): WBPaper00004833
- elt-6 (Transcription factor elt-6): WBPaper00004833
- hcp-3 (Histone H3-like centromeric protein hcp-3): uncertain, WBPaper00005281
- nhr-2 (Nuclear hormone receptor family member nhr-2): uncertain, WBPaper00002779

Genes expressed here: WBPaper00040986 (14):
C25D7.10, cdc-5L, ceh-21, dhhc-10, die-1, eor-1, fkh-4, myrf-2, nhr-49, pha-4, R144.3, rad-54.L2, saeg-2, zip-8
